# Astrocytes, Hippocampus

Organism: Homo sapiens
Source: ScType database
Tissue: Hippocampus

Expressed markers (14):
- ACOT11 (acyl-CoA thioesterase 11)
- ACSBG1 (acyl-CoA synthetase bubblegum family member 1)
- AQP4 (aquaporin 4)
- BMPR1B (bone morphogenetic protein receptor type 1B)
- EZR (ezrin)
- F3 (coagulation factor III, tissue factor)
- FAM20A (FAM20A golgi associated secretory pathway pseudokinase)
- GLI3 (GLI family zinc finger 3)
- ID4 (inhibitor of DNA binding 4)
- PRDM16 (PR/SET domain 16)
- RORB (RAR related orphan receptor B)
- SLC39A12 (solute carrier family 39 member 12)
- SLC6A11 (solute carrier family 6 member 11)
- SOX9 (SRY-box transcription factor 9)
